Organism: Aspergillus nidulans FGSC A4
Source: Gene Ontology annotations
Aspect: biological process
Evidence codes: IBA biological aspect of ancestor; IEA electronic annotation

Genes annotated directly (6):
- ANIA_02934 (low-affinity Cu transporter): involved in, IBA; IEA
- ANIA_02977 (putative mitochondrial phosphate carrier protein): involved in, IEA
- ANIA_03117 (putative copper resistance-associated P-type ATPase): involved in, IEA
- ANIA_03209 (copper transporter family protein): involved in, IBA; IEA
- ANIA_03813 (high-affinity Cu transporter CTR3): involved in, IBA; IEA
- ctpA (protein ygA): involved in, IEA

GO term: copper ion transmembrane transport
The directed movement of copper cation across a membrane.
Identifier: GO:0035434
Synonyms: copper cation transmembrane transport; copper ion membrane transport
Parent terms: is a copper ion transport; is a monoatomic cation transmembrane transport
